# Celecoxib Action Pathway

Organism: Rattus norvegicus
Source: SMPDB, Enrichment Map gene sets
Note: members projected from human orthologs

Genes (28):
Cyp2u1 Cyp2b2 Alox15 Gpx1 Ptgds Cyp2j4 Cyp4f17 Alox12b Akr1c3 Cbr1 Prxl2b Alox12 Ltc4s Lta4h Ephx2 Ptgs2 Ugt1a9 Ptgis Cyp4f4 Tbxas1 Ptgs1 Alox5 Cyp2e1 Ptges Alox15b
Cyp2d4 Cyp2c11 Cyp4f18

Identifier: SMP0000096
